Transcription factor: E2F1 (E2F transcription factor 1)
Species: Homo sapiens
Database: ChEA3 tissue library, hematopoietic
Content: genes co-expressed with the factor in samples of this tissue

Co-expressed genes (300):
ZNF629 SLC61A1 UPF1 BTF3L4P2 MTCYBP13 RP1-152L7.9 CRYGEP RPS12P21 ANKZF1 ALYREF SEC13 DTYMK PRPF19 U2AF2 ISY1 CRYGD RPS3AP42 POLDIP2 HNRNPL MAZ RALY ILF3 INTS10 KCTD15 PNKDP1
LRCH4 SZRD1 H2AX KHSRP IDH2 NAXE PPP1CC RP11-345J4.6 PTBP1 SF3A2 CCDC86 TRMT1 UBTF MTA2 TELO2 KIFC1 DCAF15 NELFB HDGF TRIM28 LMNB1 RP11-404E12.1 SRRT CEP131 DUT
SART1 INTS1 TP53I13 KLF16 SENP3 ARHGAP33 ANAPC2 MTA1 ATXN2L LMNB2 CFL1 ARHGDIA TLE5 GOT2P1 EIF4H ARL14EP REPIN1 GRK2 CDC25B ZNF367 CSNK1G2 DDX54 MTIF3 PKMYT1 HMGB2
FBXL19 PMM1 DAZAP1 PSMD3 NEURL4 PAQR4 HNRNPUL1 MYBL2 NDOR1 SBF1 SCRIB HCFC1 NPFF ZNF598 PRRC2A CTB-47B8.1 SCAF1 TACC3 PPP6R1 MKNK2 HNRNPM RECQL4 WDR5 NOP53 NFKBIL1
MTND5P8 EIF5A RABL6 GRAMD4 AP000662.9 CALM3 HNRNPA0 YKT6 EGLN2 CDT1 UBALD1 MCM2 PRR12 AC007016.3 PCNA CHTF18 PFKL AP3D1 ZNF768 HNRNPUL2 TRAF7 REXO1 SLC7A3 PHLDA3 TTC7A
FZR1 NUMA1 GNB1 ZBTB12 CDCA5 LSP1P1 ZNF777 DHFR AKT1 BAG6 RTEL1 PCNX3 ACIN1 ZNF316 NUBP2 SLC2A4RG CIC TRIR INPPL1 HNRNPUL2-BSCL2 WDR82 AP1B1 TMPO DESI2 NOP9
PIEZO1 CHAF1A TYMS SMARCA4 HIRA DHX37 TMEM259 SSBP4 GANAB TCF3 LIG1 RP11-473O4.1 ATAD3A CHERP TEX14BP EWSR1 SNRPA USP5 ATP2A3 TUBB GNG13 KDM5C LRRC45 UBE2S SYVN1
H1-10 HMGA1 SLC25A10 EIF4G1 USF2 SPINDOC NSMF SMARCB1 PKN1 RCC2 SSRP1 DOT1L ERF ZDHHC8 MTCYBP4 SAFB RP11-958N24.1 CCAR2 FUS NACC1 LRRC59 ISY1-RAB43 SYMPK RAVER1 CDH24
ATXN7L3 PTMA RANGAP1 PNKD DPP7 RBM42 YBX1 HNRNPK GSK3A CENPB PFN1 EEF2 CBX4 NUP210 AJM1 RASGRP2 MAF1 DNMT1 BTBD6 MED15 SF1 PPP1R9B ELP4 ASPM LMF2
TSC22D4 RGS19 RAB35 DNM2 LRFN4 UBE2M NCAPD2 MIB2 SUN2 MARCKSL1 APH1A RPS2 CLUH PEMT CLASRP CCDC106 SRRM2 IRAK1 PCYT2 CENPU RBM10 CTC-281F24.5 TTLL12 VN1R87P PHRF1
UHRF1 SIPA1 SH3BP5L SDF4 SMARCD1 HSF1 ZNF428 PPP1R12C TUBB4B CNOT3 MRPS34 PLEKHM2 KLHL25 DCDC2B RP11-889L3.4 CDK16 LRP5 DYNLL2 TRABD MCM4 CAPN15 MTND5P12 CLCN7 SEPTIN9 FPGS
FAM53B INO80E SERPINH1P1 SNRNP70 SPPL2B CDKN2AIP MEF2D SLC4A2 SNRPB FAM168B GNB2 DYNC2I2 CARM1 TUBA1B RP11-343C2.11 ESRRA AC104650.1 FOXM1 HIP1R MYO18A ZNF865 ARHGEF18 MYH9 WDR18 CHTF8
